# tumor necrosis factor receptor binding

Organism: Homo sapiens
Source: Harmonizome dataset GO Molecular Function Annotations 2015
Set type: molecular function

Interacting selectively and non-covalently with the tumor necrosis factor receptor. (Gene Ontology, GO_0005164)

Genes (29):
BABAM2, CASP8, CD40LG, CD70, EDA, FADD, FASLG, LTA, LTB, STAT1, TNF, TNFSF10, TNFSF11, TNFSF13, TNFSF13B, TNFSF14, TNFSF15, TNFSF18, TNFSF4, TNFSF8, TNFSF9, TRADD, TRAF1, TRAF2, TRAF3,
TRAF4, TRAF6, TRAP1, TRIM37

Link: http://amigo.geneontology.org/amigo/term/GO:0005164
